Transcription factor: Znf335 (zinc finger protein 335)
Species: Mus musculus
Database: TFLink, small- and large-scale evidence

Targets (179):
Ccdc43, Rest, Gorab, Eif2s3x, Ankle2, Pno1, Rabggtb, Gm10719, Cnpy2, Nat10, Ufm1, Mix23, Pi4kb, Smc2, Zfp383, Dnal4, Rexo1, Zfp738, Ubr4, Mkks, Xpnpep3, Ptges3, Selenof, Supv3l1, Stam,
Vti1b, Mrto4, Rpl7, Cox7a2l, Anapc7, Irgq, Rabl2, Anapc1, Gm10715, Mrpl11, Psmd1, Ddx31, Pcbd2, Nup85, Rps23, Slx4ip, Pak1ip1, Rpl35a, Slc35b1, Ipo13, Tm9sf1, Ube2i, Dph6, Nme6, Zfp661,
Spcs1, Iqcg, Wdr47, Pdap1, Stam2, Tbck, Pdcd6ip, Mtnap1, Eftud2, Ttc8, Rps24, Hadha, Actr10, Sec61b, Suds3, Tsn, Rbks, Cdc73, Nsun2, Adk, Ncln, Rps6kb1, Skp1, Tomm20, Gm11168,
Gosr2, Ndufa10, Urod, Amz2, St13, Dzank1, Alkbh5, Mrpl9, Hectd3, Efnb1, Cs, Proser1, Rdh10, Pcbp1, Rbbp5, Lyrm4, Rad17, Nhlrc3, Gm42878, Lrr1, Pin4, Rps27a, 2410002F23Rik, Fam222b, Eif4h,
Cactin, Hspa9, Dnaaf19, Fars2, Blcap, Clhc1, Fam162a, Izumo1, Polr2e, Sec11c, Birc2, Zfp729a, Emc1, Atp5mg, Mrps7, Eif4enif1, Ndc1, Vcf1, Dync1li2, Gtf3c4, Tmem43, Gga3, Farsb, Rpl21, Bag6,
Vars1, Upf2, Exosc5, Dgkz, Coxfa4, Pes1, Bckdha, Srd5a1, Cog4, Suclg1, Psmd12, Zfp729b, Mrps5, Tubd1, Tmed1, Usp1, Hs2st1, Sf3b3, Ap3m1, Rufy2, Ice1, Ptges2, Iscu, Ak6, Gm10717,
Dctn1, Hilpda, Caprin1, Bud31, Gm10722, Psmg2, Alg2, Vdac2, Cct4, Ddx39b, Rps10, Chchd4, Babam2, Rpn1, Arhgap11a, Chd8, Mapkapk5, Taf9, Hadhb, Aimp1, Polr3f, Phf14, Sart3, Dnaaf10, Rps12,
Trap1, Zranb2, Nup205, Cep76
